Organism: Danio rerio
Source: Gene Ontology annotations
Aspect: molecular function
Evidence codes: ISS sequence or structural similarity

Genes annotated directly (1):
- kat2a (lysine acetyltransferase 2A): enables, ISS

GO term: histone succinyltransferase activity
Catalysis of the reaction: succinyl-CoA + histone = CoA + succinyl-histone.
Identifier: GO:0106078
Parent terms: is a peptide N-succinyltransferase activity; is a histone modifying activity
